ZNF189 (zinc finger protein 189)
Homo sapiens, ChEA3 tissue library, fibroblast

Content: genes co-expressed with the factor in samples of this tissue

Co-expressed genes (300):
RP11-384B12.2, RP11-587P21.1, RP3-481F12.1, RP11-221H10.1, RP11-526K21.2, RP11-74D7.1, MTND5P24, RP11-686D22.7, HMGN2P34, POMGNT2, RPL39P40, CASP9, RP13-685P2.8, CYB5R5, FYTTD1, WNK4, SLMAP, RP11-123K3.4, TGM3, ZNF7, CYB5AP4, RP11-291O7.1, CSTF1, POLE3, OR2B2,
RP11-58A11.2, NUP58, TRIM32, C18orf54, ERV3-1, ARGFXP2, PIGC, RP11-956A19.1, TMCO4, FAM13B, STK3, LRP5L, SHPRH, RP11-177N22.2, ATAD2B, RP11-5N19.3, CNN3P1, CTD-2033A16.2, RP11-311B14.1, ZNF37BP, NANP, KAT6A, GAPDHP26, RPL12P5, ZNF433,
SRIP2, RINT1, OR9I1, AC136352.3, RP11-330M2.3, RP4-654H19.2, MPPE1P1, COX11P1, ZNF559-ZNF177, MOCS1P1, SPTB, HNRNPA3P4, NKAPD1, RC3H2, FANCF, RP11-629B11.4, RPL37P2, RP11-613F7.1, DNAJC1, CPLANE1, CARNS1, MYO5A, PPM1A, PRR14L, AC007040.11,
KCNJ14, DNAJB7, RP11-112N23.1, PLEKHH2, GTPBP4, ARPC3P1, LARS1, SLC35B1, BSND, RP3-461P17.6, CTD-2319I12.10, RPS7P14, AC007395.4, FAM168B, PPP2R5A, RPL35AP3, ZNF655, RP11-927P21.12, ZNF211, TTK, ADH5P3, EIF3E, C17orf107, KANK3, TDG,
ACTBP6, RPS23P8, DUSP5, AMY2B, IFT172, RP11-241F15.3, ITGB1BP2, SPDYE19P, NFU1P2, ELP2, PEX11B, NUCKS1P1, ATRIP, NDUFB4P1, WWP2, SMAD5, GPCPD1, LNPEP, UGCG, RP3-455J7.3, RP11-91P24.1, TAOK1, EDRF1, MED13L, SMG1,
LHFPL5, PELO, PROK1, IL12RB1, RP11-326K13.2, ACBD3, DTWD2, NINL, AC105339.1, FAM74A4, AC002486.2, ZNF718, REPS1, RP11-84O12.2, RP3-354N19.3, TASOR2, VCPIP1, APPBP2, PRRG1, MAP6D1, IBTK, RP3-419C19.2, ZHX1-C8orf76, MPHOSPH10, TRAPPC11,
SSX3, SLC4A7, SLC25A30, NR2F2, ATP11B, CNST, ARHGEF12, COX6CP3, HECTD1, RP5-1136G2.1, CH17-472G23.4, ARHGAP5, CRIP2, CPT1C, NACAD, TRIP12, MRPS9, MEX3C, RP11-848P1.9, MED13, WDFY1, MON2, LARP4B, MRPL2P1, RAI14,
GOPC, FBXO30, TOP3B, AC005154.7, CDC42P4, RP11-15J10.8, NUFIP2, MED23, PPP1R8P1, SETD5, CCDC77, ARRDC5, CTD-2583A14.11, FEM1B, ST6GALNAC2, LPGAT1, AC016894.1, CEP120, ARFGEF1, TBCK, BMPR2, SLC26A10P, AFF4, LATS1, RP11-737F10.1,
DMTF1, PLK3, SCYL2, NUP98, SH2B3, RPL7P13, USP24, TCAF1, ZNF445, ZNF436, USP40, SMG1P7, TGFBR1, VEGFC, RP11-395L14.17, UBN2, XRRA1, ST3GAL6, HMGB1P3, PCNX1, STARD6, ABCC9, RASA2, SETX, KLHDC10,
USP47, JMY, IARS1, DYNC2H1, ZNHIT6, CFL1P6, RP11-485M7.1, DDX6, RP11-15E18.5, SPAG9, SMIM12, DNAJC13, NF1, MAPK8, AP4E1, MCL1, RANP3, TMEM214, PRR13P7, TRIM23, BTAF1, HMGN1P3, ZNF569, FKTN, SMCHD1,
TRAF5, RNF103, RAB3GAP1, ZKSCAN8, ANO6, WI2-89927D4.1, PRKD3, MRPS21P9, NACC2, RP11-552E4.5, AC007618.3, WDR26, RP11-453D16.2, RP3-406A7.3, AKAP11, UTP23, RP11-811O14.1, ABBA01000934.1, RAD23B, DOCK7, CEP350, RLF, AC073063.10, RAPGEF6, GLS,
ATXN1L, CILK1, GNRHR, MYO1B, RB1CC1, TBK1, ZBTB34, SECISBP2L, HNRNPA1P61, RP11-719N22.1, TEAD1, UQCC4, ZNF217, ANKRD17, ZFYVE9, PYGO1, UBXN7, VGLL3, DDX53, LTN1, RP11-481A20.10, FAN1, CYRIB, RLIM, NBR1
